Organism: Bos taurus
Source: Gene Ontology annotations
Aspect: biological process
Evidence codes: IEA electronic annotation

Genes annotated directly: involved in, IEA (4):
- MAG (myelin associated glycoprotein)
- TENM4 (teneurin transmembrane protein 4)
- MIOS (meiosis regulator for oocyte development)
- CNTN1 (contactin 1)

GO term: central nervous system myelin formation
The process in which the wraps of cell membrane that constitute myelin are laid down around an axon by an oligodendrocyte in the central nervous system.
Identifier: GO:0032289
Synonyms: central nervous system myelin sheath formation; myelin formation in central nervous system
Parent terms: is a myelin assembly; part of central nervous system myelination
